SLAMF7 (Homo sapiens): relations recorded in curated interaction databases

SLAMF7 interacts with APBB1 (IntAct/BioGRID) [PMID 26186194, 28514442]; CLK3 (IntAct/BioGRID) [PMID 21988832]; CMTM6 (BioGRID) [PMID 33961781]; CTNNA1 (IntAct/BioGRID) [PMID 28514442]; CTNNB1 (IntAct/BioGRID) [PMID 28514442, 33961781]; DAGLB (BioGRID) [PMID 26186194]; EOGT (BioGRID) [PMID 25488668]; FBXO2 (IntAct/BioGRID) [PMID 26186194, 28514442, 33961781]; HUS1 (IntAct/BioGRID) [PMID 26186194, 28514442, 33961781]; LEMD3 (BioGRID) [PMID 26186194]; LGALS1 (IntAct/BioGRID) [PMID 26186194, 28514442]; MAK (IntAct/BioGRID) [PMID 21988832]; NAGPA (IntAct/BioGRID) [PMID 26186194, 28514442, 33961781]; NCR3 (IntAct) [PMID 15153464]; PTCD2 (IntAct/BioGRID) [PMID 26186194, 28514442, 33961781]; SH2D1A (IntAct/HPRD) [PMID 12621057, 24642916]; SH2D1B (IntAct) [PMID 24642916]; TAF1 (BIND) [PMID 12808131]; TBC1D23 (IntAct/BioGRID) [PMID 26186194, 28514442, 33961781]; TNFSF9 (BioGRID) [PMID 33961781]; TRIB2 (IntAct/BioGRID) [PMID 21988832]; YIF1A (IntAct/BioGRID) [PMID 26186194, 28514442, 33961781].